# POLR2J (RNA polymerase II subunit J)

Organism: Homo sapiens
Source: RegNetwork

Targets (3):
AATF POLR2C SATB1
